microRNA set: positive regulation of protein homodimerization activity (GO:0090073)
Species: Mus musculus
Database: miEAA, GO Annotations indirect mature

microRNAs (17):
mmu-miR-1187, mmu-miR-1198-5p, mmu-miR-1b-5p, mmu-miR-329-3p, mmu-miR-34b-5p, mmu-miR-362-3p, mmu-miR-466a-5p, mmu-miR-466d-5p, mmu-miR-466e-5p, mmu-miR-466f-3p, mmu-miR-466i-3p, mmu-miR-466i-5p, mmu-miR-466k, mmu-miR-466l-5p, mmu-miR-466p-5p, mmu-miR-467f, mmu-miR-511-3p
